Organism: Homo sapiens
Source: DGIdb

Targets (4):
- GABRA1 (gamma-aminobutyric acid type A receptor subunit alpha1): modulator; GuideToPharmacology
- GABRA5 (gamma-aminobutyric acid type A receptor subunit alpha5): modulator; GuideToPharmacology
- GABRA3 (gamma-aminobutyric acid type A receptor subunit alpha3): modulator; GuideToPharmacology
- GABRA2 (gamma-aminobutyric acid type A receptor subunit alpha2): modulator; GuideToPharmacology

Compound: DMCM
